Transcription factor: Ncoa1 (nuclear receptor coactivator 1)
Species: Mus musculus
Database: DoRothEA
Confidence scale: A (highest, curated) to E (lowest, predicted from motifs or co-expression)

Confidence C, positive mode of regulation (20):
- Ppp1r12a (protein phosphatase 1, regulatory subunit 12A)
- Asap1 (ArfGAP with SH3 domain, ankyrin repeat and PH domain1)
- Mapkap1 (mitogen-activated protein kinase associated protein 1)
- Arfgef2 (ARF guanine nucleotide exchange factor 2)
- Terf2 (telomeric repeat binding factor 2)
- Ptk2 (PTK2 protein tyrosine kinase 2)
- Chd6 (chromodomain helicase DNA binding protein 6)
- Tmcc1 (transmembrane and coiled coil domains 1)
- Stk3 (serine/threonine kinase 3)
- Ubr5 (ubiquitin protein ligase E3 component n-recognin 5)
- Esyt2 (extended synaptotagmin-like protein 2)
- Man1a2 (mannosidase, alpha, class 1A, member 2)
- Appbp2 (amyloid beta precursor protein binding protein 2)
- Zmiz1 (zinc finger, MIZ-type containing 1)
- Bptf (bromodomain PHD finger transcription factor)
- Vps13d (vacuolar protein sorting 13D)
- Vps13b (vacuolar protein sorting 13B)
- Hipk1 (homeodomain interacting protein kinase 1)
- Trim33 (tripartite motif-containing 33)
- Lmbr1 (limb region 1)
